KLRC1 (Homo sapiens): relations recorded in MSigDB transcription factor motif sets

KLRC1 has its expression controlled by ETS2; HMGA1.